Disease: developmental delay, dysmorphic facies, and brain anomalies
Species: Rattus norvegicus
Database: Alliance of Genome Resources disease annotations
Description: An autosomal dominant intellectual developmental disorder characterized by global developmental delay with impaired intellectual development, speech delay, nonspecific dysmorphic facial features, hypotonia, and impaired overall growth with small head circumference that has material basis in heterozygous mutation in the U2AF2 gene on chromosome 19q13.
Identifier: DOID:0060933
Synonyms: DEVDFB; U2AF2-RELATED DISORDERS
Parent terms: is a autosomal dominant intellectual developmental disorder; is a Facies; is a Nervous System Malformations
Evidence codes: IEA electronic annotation

Associated genes (1):
- U2af2 (U2 small nuclear RNA auxiliary factor 2): implicated via orthology, IEA based on U2AF2 (Hsa), U2af50 (Dme)
